# T cell differentiation

Organism: Homo sapiens
Source: Harmonizome dataset GO Biological Process Annotations 2023
Set type: biological process
Association: gene-biological process associations from curated gene annotations
Measurement: association by literature curation

The process in which a precursor cell type acquires characteristics of a more mature T-cell. A T cell is a type of lymphocyte whose definin characteristic is the expression of a T cell receptor complex. (Gene Ontology, GO_0030217)

Genes (47):
- LEP (leptin)
- SPI1 (Spi-1 proto-oncogene)
- RHOH (ras homolog family member H)
- USP44 (ubiquitin specific peptidase 44)
- SHH (sonic hedgehog signaling molecule)
- GLI3 (GLI family zinc finger 3)
- CHD7 (chromodomain helicase DNA binding protein 7)
- LMBR1L (limb development membrane protein 1 like)
- RIPK3 (receptor interacting serine/threonine kinase 3)
- ZFP36L1 (ZFP36 like 1 zinc finger CCCH-type)
- ZAP70 (zeta chain of T cell receptor associated protein kinase 70)
- PIK3R1 (phosphoinositide-3-kinase regulatory subunit 1)
- GATA3 (GATA binding protein 3)
- JAG2 (jagged canonical Notch ligand 2)
- DLL4 (delta like canonical Notch ligand 4)
- FCER1G (Fc epsilon receptor Ig)
- LFNG (LFNG O-fucosylpeptide 3-beta-N-acetylglucosaminyltransferase)
- LEPR (leptin receptor)
- IL2 (interleukin 2)
- PTPN2 (protein tyrosine phosphatase non-receptor type 2)
- PTPRC (protein tyrosine phosphatase receptor type C)
- LIG4 (DNA ligase 4)
- ZFP36L2 (ZFP36 like 2 zinc finger CCCH-type)
- RAG2 (recombination activating 2)
- LCK (LCK proto-oncogene, Src family tyrosine kinase)
- GPHRB (golgi pH regulator B)
- FADD (Fas associated via death domain)
- TCF7 (transcription factor 7)
- FOXP3 (forkhead box P3)
- SOX4 (SRY-box transcription factor 4)
- CD28 (CD28 molecule)
- MR1 (major histocompatibility complex, class I-related)
- CD8A (CD8 subunit alpha)
- PIK3R3 (phosphoinositide-3-kinase regulatory subunit 3)
- ADAM17 (ADAM metallopeptidase domain 17)
- TGFB1 (transforming growth factor beta 1)
- PTPN22 (protein tyrosine phosphatase non-receptor type 22)
- KIT (KIT proto-oncogene, receptor tyrosine kinase)
- PIK3CD (phosphatidylinositol-4,5-bisphosphate 3-kinase catalytic subunit delta)
- GPHRA (golgi pH regulator A)
- CD4 (CD4 molecule)
- RAG1 (recombination activating 1)
- PIK3R2 (phosphoinositide-3-kinase regulatory subunit 2)
- SOX13 (SRY-box transcription factor 13)
- ANXA1 (annexin A1)
- NHEJ1 (non-homologous end joining factor 1)
- RABL3 (RAB, member of RAS oncogene family like 3)

Link: http://amigo.geneontology.org/amigo/term/GO_0030217
